# negative regulation of podosome assembly

Organism: Rattus norvegicus
Source: Gene Ontology annotations
Aspect: biological process
Evidence codes: ISO sequence orthology

Any process that stops, prevents or reduces the rate or extent of podosome assembly.

Genes annotated directly (1):
- Arhgef2 (Rho/Rac guanine nucleotide exchange factor 2): acts upstream of or within, ISO

Identifier: GO:0071802
Synonyms: down regulation of podosome assembly; down-regulation of podosome assembly; downregulation of podosome assembly
Parent terms: is a negative regulation of protein-containing complex assembly; is a regulation of podosome assembly; is a negative regulation of plasma membrane bounded cell projection assembly
Regulates: negatively regulates podosome assembly
